Organism: Homo sapiens
Source: Rat Genome Database disease ontology annotations
Evidence codes: EXP inferred from experiment; IAGP association of genotype and phenotype; ISS sequence or structural similarity

Genes annotated directly (1):
- WDR62 (WD repeat domain 62): EXP from CTD; IAGP from ClinVar; IAGP from OMIM; 13 more

Disease: primary autosomal recessive microcephaly 2 with or without cortical malformations
A primary autosomal recessive microcephaly that has material basis in homozygous or compound heterozygous mutation in the WDR62 gene on chromosome 19q13.
Identifier: DOID:0070293
Synonyms: MCPH2; primary autosomal recessive microcephaly 2; primary microcephaly 2 with or without cortical malformations; primary microcephaly type 2
Parent terms: is a autosomal recessive primary microcephaly
